Mef2a
Mus musculus, miEAA, TransmiR Transcription factors precursor

microRNAs (4):
mmu-mir-410 mmu-mir-495 mmu-mir-433 mmu-mir-101c
